# internal gill bud

Organism: Danio rerio
Source: Alliance of Genome Resources curated wild-type expression
Aspect: zebrafish anatomy

Portion of tissue that develops into a gill.

Genes expressed here (2):
- flot1b (flotillin 1b): (Larval:Day 5, RNA in situ) PMID:15690489
- gcm2 (GCM transcription factor 2): (Larval:Day 4, RNA in situ) PMID:15591343; (Larval:Day 4, RNA in situ) PMID:15581882; 2 more

Identifier: ZFA:0001107
Synonyms: internal gill buds
Parent terms: is a anatomical entity; is a portion of tissue; part of pharynx
